Gene class: Helicase
Species: Homo sapiens
Database: Human Protein Atlas

Genes (125):
- POLQ (DNA polymerase theta)
- ERCC2 (ERCC excision repair 2, TFIIH core complex helicase subunit)
- DDX60 (DExD/H-box helicase 60)
- DDX19A (DEAD-box helicase 19A)
- ATRX (ATRX chromatin remodeler)
- RTEL1 (regulator of telomere elongation helicase 1)
- SETX (senataxin)
- WRN (WRN RecQ like helicase)
- BLM (BLM RecQ like helicase)
- SMARCAD1 (SNF2 related chromatin remodeling ATPase with DExD box 1)
- MCM2 (minichromosome maintenance complex component 2)
- DDX41 (DEAD-box helicase 41)
- DDX56 (DEAD-box helicase 56)
- EIF4A3 (eukaryotic translation initiation factor 4A3)
- MOV10 (Mov10 RNA helicase)
- DDX20 (DEAD-box helicase 20)
- DHX8 (DEAH-box helicase 8)
- BTAF1 (B-TFIID TATA-box binding protein associated factor 1)
- HELZ (helicase with zinc finger)
- PIF1 (PIF1 5'-to-3' DNA helicase)
- DDX19B (DEAD-box helicase 19B)
- RUVBL1 (RuvB like AAA ATPase 1)
- TDRD12 (tudor domain containing 12)
- RIGI (RNA sensor RIG-I)
- ASCC3 (activating signal cointegrator 1 complex subunit 3)
- DDX23 (DEAD-box helicase 23)
- DDX18 (DEAD-box helicase 18)
- DDX52 (DExD-box helicase 52)
- DDX1 (DEAD-box helicase 1)
- MCM3 (minichromosome maintenance complex component 3)
- ERCC6L (ERCC excision repair 6 like DNA helicase)
- SHPRH (SNF2 histone linker PHD RING helicase)
- SLFN11 (schlafen family member 11)
- DDX49 (DEAD-box helicase 49)
- DDX53 (DEAD-box helicase 53)
- DDX55 (DEAD-box helicase 55)
- SRCAP (Snf2 related CREBBP activator protein)
- DHX9 (DExH-box helicase 9)
- ERCC6L2 (ERCC excision repair 6 like 2)
- DDX59 (DEAD-box helicase 59)
- DDX10 (DEAD-box helicase 10)
- DDX47 (DEAD-box helicase 47)
- DHX35 (DEAH-box helicase 35)
- TWNK (twinkle mtDNA helicase)
- RAD54L (RAD54 like)
- MCM9 (minichromosome maintenance 9 homologous recombination repair factor)
- FBH1 (F-box DNA helicase 1)
- IGHMBP2 (immunoglobulin mu DNA binding protein 2)
- DHX38 (DEAH-box helicase 38)
- MCM4 (minichromosome maintenance complex component 4)
- ZRANB3 (zinc finger RANBP2-type containing 3)
- XRCC6 (X-ray repair cross complementing 6)
- SNRNP200 (small nuclear ribonucleoprotein U5 subunit 200)
- DHX15 (DEAH-box helicase 15)
- DHX37 (DEAH-box helicase 37)
- HELB (DNA helicase B)
- ERCC6 (ERCC excision repair 6, chromatin remodeling factor)
- EP400 (E1A binding protein p400)
- DDX6 (DEAD-box helicase 6)
- DNA2 (DNA replication helicase/nuclease 2)
- DHX32 (DEAH-box helicase 32 (putative))
- NAV2 (neuron navigator 2)
- UPF1 (UPF1 RNA helicase and ATPase)
- BRIP1 (BRCA1 interacting DNA helicase 1)
- DDX54 (DEAD-box helicase 54)
- DICER1 (dicer 1, ribonuclease III)
- EIF4A1 (eukaryotic translation initiation factor 4A1)
- RECQL5 (RecQ like helicase 5)
- DHX30 (DExH-box helicase 30)
- EIF4A2 (eukaryotic translation initiation factor 4A2)
- ZGRF1 (zinc finger GRF-type containing 1)
- SKIC2 (SKI2 subunit of superkiller complex)
- DDX3Y (DEAD-box helicase 3 Y-linked)
- DHX33 (DEAH-box helicase 33)
- IFIH1 (interferon induced with helicase C domain 1)
- DDX24 (DEAD-box helicase 24)
- DDX21 (DExD-box helicase 21)
- RAD54L2 (RAD54 like 2)
- DHX29 (DExH-box helicase 29)
- RECQL (RecQ like helicase)
- MCM6 (minichromosome maintenance complex component 6)
- DDX3X (DEAD-box helicase 3 X-linked)
- HLTF (helicase like transcription factor)
- DDX11 (DEAD/H-box helicase 11)
- RUVBL2 (RuvB like AAA ATPase 2)
- DDX28 (DEAD-box helicase 28)
- DHX36 (DEAH-box helicase 36)
- TTF2 (transcription termination factor 2)
- DDX39A (DExD-box helicase 39A)
- DHX57 (DExH-box helicase 57)
- DDX5 (DEAD-box helicase 5)
- DDX31 (DEAD-box helicase 31)
- DDX17 (DEAD-box helicase 17)
- DDX43 (DEAD-box helicase 43)
- DDX46 (DEAD-box helicase 46)
- DHX40 (DEAH-box helicase 40)
- RAD54B (RAD54 homolog B)
- DHX34 (DExH-box helicase 34)
- HELQ (helicase, POLQ like)
- MTREX (Mtr4 exosome RNA helicase)
- DDX39B (DExD-box helicase 39B)
- HELLS (helicase, lymphoid specific)
- DDX42 (DEAD-box helicase 42)
- XRCC5 (X-ray repair cross complementing 5)
- DHX16 (DEAH-box helicase 16)
- DDX4 (DEAD-box helicase 4)
- MCM5 (minichromosome maintenance complex component 5)
- ERCC3 (ERCC excision repair 3, TFIIH core complex helicase subunit)
- G3BP1 (G3BP stress granule assembly factor 1)
- DDX51 (DEAD-box helicase 51)
- TDRD9 (tudor domain containing 9)
- SUPV3L1 (Suv3 like RNA helicase)
- RECQL4 (RecQ like helicase 4)
- MOV10L1 (Mov10 like RNA helicase 1)
- DDX60L (DExD/H-box 60 like)
- FANCM (FA complementation group M)
- MCM7 (minichromosome maintenance complex component 7)
- AQR (aquarius intron-binding spliceosomal factor)
- DDX25 (DEAD-box helicase 25)
- HELZ2 (helicase with zinc finger 2)
- YTHDC2 (YTH N6-methyladenosine RNA binding protein C2)
- DHX58 (DExH-box helicase 58)
- HFM1 (helicase for meiosis 1)
- MCM8 (minichromosome maintenance 8 homologous recombination repair factor)
- DDX50 (DExD-box helicase 50)
